InterPro Predicted Protein Domain Annotations
Organism: Homo sapiens
Source: Harmonizome
Protein domains predicted for gene products based on sequence similarity to known domain signatures

RPP40 (Ribonuclease P, Rpp40)
MAGEB2 (Melanoma-associated antigen B2)
HM13, SPPL2A, SPPL2B, SPPL2C, SPPL3 (Peptidase A22B, signal peptide peptidase)
CFAP20DC, CFAP20, WDR90 (Cilia/flagella-associated protein 20/WDR90/C3orf67)
KCTD9 (Potassium channel, plant-type)
GLYR1, HIBADH, PGD (6-phosphogluconate dehydrogenase, NADP-binding)
NUP93 (Nucleoporin interacting component Nup93/Nic96)
FGF22 (Fibroblast growth factor 22)
NUDT7 (NUDIX hydrolase, NudL, conserved site)
UBLCP1 (HAD-superfamily hydrolase, subfamily IIID)
CAMP (Cathelicidin, antimicrobial peptide, C-terminal)
EPM2AIP1 (EPM2A-interacting protein 1)
SPAG5 (Sperm-associated antigen 5)
CYB561 (Cytochrome b561)
HCFC1R1 (Host cell factor C1 regulator 1)
PIGK (GPI-anchor transamidase)
AIRE (Autoimmune regulator, AIRE)
SPAG8 (Sperm-associated antigen 8)
TBCA (Tubulin binding cofactor A)
F5, F8 (Coagulation factor 5/8)
CD28 (T cell antigen CD28)
CHGA, CHGB, SCG2 (Chromogranin, conserved site)
SPATA16 (Spermatogenesis-associated protein 16)
SLU7 (Pre-mRNA splicing Prp18-interacting factor)
GNE (UDP-N-acetylglucosamine 2-epimerase)
SCO1, SCO2 (Copper chaperone SCO1/SenC)
KCNIP2 (Kv channel-interacting protein 2)
FMO5 (Flavin monooxygenase (FMO) 5)
ENPP4 (Bis(5'-adenosyl)-triphosphatase ENPP4)
HSPD1 (Chaperonin Cpn60, conserved site)
